# Glutathione Peroxidase Deficiency, Hemolytic Anemia possibly due to

Organism: Homo sapiens
Source: Rat Genome Database disease ontology annotations
Evidence codes: EXP inferred from experiment; IAGP association of genotype and phenotype

Genes annotated directly (1):
- GPX1 (glutathione peroxidase 1): EXP from CTD; IAGP from OMIM

Identifier: DOID:9003298
Synonyms: Glutathione Peroxidase Deficiency; GPXD
Parent terms: is a hemolytic anemia
